mannose-binding lectin deficiency
Homo sapiens, GenCC gene-disease validity submissions

Identifier: MONDO:0013714

Genes (1):
- MBL2 (mannose binding lectin 2): limited (autosomal dominant, PanelApp Australia)
